# CTD-2196E14.4

Organism: Homo sapiens
Source: miEAA, NPInter mature

microRNAs (57):
hsa-miR-324-3p, hsa-miR-143-3p, hsa-miR-494-3p, hsa-miR-542-3p, hsa-miR-320c, hsa-miR-4429, hsa-miR-452-3p, hsa-miR-6835-3p, hsa-miR-320d, hsa-miR-196b-3p, hsa-miR-4644, hsa-miR-449b-3p, hsa-miR-449a, hsa-miR-374c-5p, hsa-miR-497-3p, hsa-miR-370-3p, hsa-miR-1224-3p, hsa-miR-340-5p, hsa-miR-106a-3p, hsa-miR-200b-5p, hsa-miR-655-3p, hsa-miR-155-3p, hsa-miR-34c-5p, hsa-miR-503-3p, hsa-miR-182-3p,
hsa-miR-376a-3p, hsa-miR-18a-3p, hsa-miR-495-3p, hsa-miR-193b-3p, hsa-miR-4676-3p, hsa-miR-376b-3p, hsa-miR-320b, hsa-miR-892c-3p, hsa-miR-134-5p, hsa-miR-103a-2-5p, hsa-miR-18b-5p, hsa-miR-488-3p, hsa-miR-4735-5p, hsa-miR-424-5p, hsa-miR-16-1-3p, hsa-miR-4500, hsa-miR-296-3p, hsa-miR-3118, hsa-miR-129-5p, hsa-miR-221-3p, hsa-miR-34a-3p, hsa-miR-200c-3p, hsa-miR-3184-3p, hsa-miR-185-3p, hsa-miR-429,
hsa-miR-15b-5p, hsa-miR-4458, hsa-miR-195-3p, hsa-miR-202-3p, hsa-miR-1197, hsa-miR-423-5p, hsa-miR-7-2-3p
